PRDM14 (PR/SET domain 14)
Homo sapiens, ChEA3, GTEx co-expression library

Content: the 300 genes whose expression follows the factor's most closely across GTEx samples

Co-expressed genes (300):
LUZP4, MAGEB2, MAGEA4, MAGEC2, DCAF4L1, ESX1, TFDP3, MAGEA3, PASD1, DMRT1, PPP4R3C, MAGEC1, ANHX, MAGEA6, MAGEB1, ACTL8, MAGEA1, TOPAZ1, C19orf84, TSPYL6, DCAF4L2, RBMXL3, TRIM60, CTCFL, PRAME,
TRIM71, KIAA1210, TKTL1, TRPC5OS, PIWIL2, CHEK2P2, MAGEB6, DCAF8L1, FBXO47, MAGEB10, MAGEB16, DPPA2, DCAF12L1, TDRD1, SMC1B, DAZL, TAF7L, MORC1, PRND, FOXR1, SSX3, MAGEB3, DPEP3, SPO11, ASZ1,
PRR23A, SYCP1, C18orf63, SAGE1, FATE1, CCNB3, SYCP3, GLUD2, TSPY2, PAGE5, ASB9, RNF17, LINC01148, USP26, MEIOSIN, DMRTC2, ZCWPW1, NANOS2, RBM44, PAGE1, LINC01647, CST9L, LINC01019, FMR1NB, GSC2,
STK31, NR6A1, RTL9, MEIOB, HERC5, RBM46, FOXR2, TEX14, PRR23B, HENMT1, ISYNA1, SEPTIN14, OOSP2, DEFB123, DDX43, STAG3, PRDM9, TEX101, CMTR1, CCDC172, MAGEA10, MAGEA11, ZNF729, HORMAD1, DEFB119,
TERB1, C5orf47, RHOXF2, PHF8, TDRD12, EZHIP, RAD51AP2, DDX4, SLC52A3, TOMM34, MAJIN, EPPIN, TDRD5, MAGEB4, ZNF541, STRN4, CCDC73, OTUD6A, ANKRD31, FKBP6, TDRG1, DMRTB1, VCX3A, PAGE2, SUPT5H,
MOV10L1, TSPY1, SLC25A31, DCAF8L2, TDRD9, RHOXF2B, BUD23, GSTM3, RAD9B, LINC00564, LIN28B, REEP6, KDM5B, SBNO1, ZNF560, KDM1A, KIF24, SERPINA5, WNK3, SYCP2, BTBD18, PNMA6E, WFDC6, HORMAD2, TEX19,
NUP188, BAG6, TSPY10, SENP1, LINC01947, EID3, DPPA4, FAM9A, MEIOC, KEL, REDIC1, TESMIN, UTF1, SSX1, PRRC2A, TUBB4B, TEX30, XRCC6, NPAP1, RAD17, SAP130, INCA1, IHO1, MRGBP, MAGEA12,
PRDM7, RBMXL2, LINC02096, LINC01206, IFI27L1, KASH5, ZNF473, HSF2BP, WDR62, SHOC1, SYNGR4, LINC01692, PSMA8, ADAD2, TSPYL5, NAA11, XAGE5, LINC01511, NXF3, HMGN5, C2orf78, RBMY2FP, GGA1, CRYGC, PIWIL1,
PPM1G, NLRP4, FBRS, NUP214, KCNK13, LINC00837, KRABD1, IFT122, MEX3B, SPATA22, TCAM1P, C5orf58, AURKC, PRR19, TRIP12, H2BC1, SPDYA, RBMY1E, UBBP4, LINC01838, PKMYT1, EXD1, TEX15, MAEL, PPP6R1,
DNAJC5G, SLC25A3P1, NUP210L, GLB1L, SCAND3, KCTD19, TUBA3C, BEND2, DOT1L, GPR137, PHF7, CCT2, KNL1, TKTL2, ZPBP2, TUBA3D, DBF4B, MED26, SUSD3, TERB2, REXO5, MEI1, SAYSD1, PRR23C, BOLL,
RAE1, CCDC158, GDPD4, LINC01606, ZSCAN5B, CETN3, CHODL, MIR202HG, CCDC157, SRRM2-AS1, VRK3, DNAH8, LDHAL6B, ZNF723, TBX22, PHF13, BRD8, HSF5, SPATA33, TEX12, SYCE1, KDM4D, NUP98, COX8C, DNAAF8,
GAB4, CNTD1, CCDC87, SYCE2, LINC00654, WDR87, SHCBP1L, DSCR8, TBL2, RNF138, TTC21A, CT47B1, TDRD6, DMC1, BRAP, C9orf43, TLE4, CT55, DNM1P46, ATP8B5P, LINC00661, LINC00879, FBXW5, PLEKHG4, LINC01030
